# Carnitine palmitoyl transferase II deficiency, myopathic form

Organism: Homo sapiens
Source: Orphanet rare diseases and associated genes

The myopathic form of carnitine palmitoyltransferase II (CPT II) deficiency, an inherited metabolic disorder that affects mitochondrial oxidation of long chain fatty acids (LCFA), is the most common and the least severe form of CPT II deficiency.

Associated genes (1):
- CPT2 (carnitine palmitoyltransferase 2): disease-causing germline mutation(s)

Identifier: ORPHA:228302
Parent terms: is a Carnitine palmitoyltransferase II deficiency
